Organism: Homo sapiens
Source: Harmonizome dataset COMPARTMENTS Text-mining Protein Localization Evidence Scores
Set type: cellular component
Association: protein-cellular component associations from automated text-mining of biomedical literature
Measurement: association by text-mining

Genes (6):
- TAF6 (TATA-box binding protein associated factor 6)
- HFM1 (helicase for meiosis 1)
- NF2 (NF2, moesin-ezrin-radixin like (MERLIN) tumor suppressor)
- UBR5 (ubiquitin protein ligase E3 component n-recognin 5)
- RANBP1 (RAN binding protein 1)
- PABPC1 (poly(A) binding protein cytoplasmic 1)

Set: nebenkern
A product of the fusion of the mitochondria during spermatogenesis. After the completion of meiosis the mitochondria of the spermatid collect along side the nucleus and fuse into two masses; these wrap around each other to produce the spherical Nebenkern. During flagellum elongation the Nebenkern unfolds and the two derivatives (major and minor mitochondrial derivatives) elongate down the axoneme. (Gene Ontology, GO_0016006)
